Organism: Arabidopsis thaliana
Source: Gene Ontology annotations
Aspect: biological process
Evidence codes: IBA biological aspect of ancestor

Genes annotated directly (1):
- MAGO (mago nashi family protein): involved in, IBA

GO term: nuclear mRNA surveillance of spliceosomal pre-mRNA splicing
The set of processes involved in identifying and degrading incorrectly spliced pre-mRNAs within the nucleus.
Identifier: GO:0071030
Synonyms: nuclear mRNA quality control of incorrectly spliced pre-mRNA; nuclear RNA catabolic process of incorrectly spliced pre-mRNA
Parent terms: is a nuclear mRNA surveillance
